LHX1 (LIM homeobox 1)
Homo sapiens, ChEA3 tissue library, brain

Content: genes co-expressed with the factor in samples of this tissue

Co-expressed genes (300):
SKOR2 EBF3 NNAT ROBO3 CYP26B1 DPYSL3 SKOR1 SCRT2 APC2 TUBB2B ARHGAP33 SBK1 PAX2 MAB21L1 LHX5 INA CELSR3 IGLON5 GPC2 SEMA6C MATCAP1 CELF3 NKX1-1 KIF21B TUBB3
RGMB GRIN2D NSG1 NCAM1 EEF2 ANO8 SCRT1 B4GALNT4 TRIM67 CARMIL3 CRMP1 ZMIZ1 MAST1 MTCL2 CAMSAP3 L1CAM RAI1 MAB21L2 SMPD3 MAP6 OTP NSG2 SEPTIN3 PLPPR3 SAMD14
DPYSL5 SREBF2 CCDC78 CACNA2D2 TLCD3B CHD3 ACAP3 EVL GPSM1 CIC EIF4G2 PRRC2B LENG8 NLGN2 C1QL4 MYT1 ATN1 KDM6B NREP GNG2 PRRC2A SLC32A1 PRR36 SLC6A5 EN2
PODXL2 RBFOX2 WASH5P MAPT GRIK5 DDX17 SEMA3F PTPRS BARHL1 MAGED4B DNER SLC35E2B GPRIN1 CTIF CBFA2T3 CTD-2575K13.6 NYAP1 ADAMTS10 H1-0 PTGER3 EFNA2 NRXN2 GDI1 PRR12 TUBB2A
CDK5R1 PCBP4 PLXNA3 MAGED4 ASIC1 GDAP1L1 ELAVL3 PLXNA1 CNTN2 ACTL6B CACNG7 MAZ BRSK2 EPB41 TTYH3 TFAP2A PKIA PRRT4 RALGDS DAB2IP SLC25A29 ZMIZ2 PDZD4 WNK2 FASN
EVX2 MAST2 TMEM132A CNTFR GNB1 FBXL19 DCHS1 DUSP8 NOVA2 MDGA1 RALGPS1 STMN2 BAHCC1 CYTH2 GMIP LRRC4B HIP1R CACNG4 CDH24 DOT1L BASP1 CADM4 STRN4 ZIC1 ULK1
TMEM35A RUSC2 PBX3 UBA1 PLCG1 DMPK TNPO2 ADGRL1 TSC2 DCC KLHL35 TLR9 DOC2B DBN1 SBF1 GIGYF1 MVB12B ATXN2L PLXNB1 NXPH4 GOLGA2P7 VANGL2 PRRT2 CLIP2 LDB1
SLC9A3 PKD1P1 CACNA1H CELSR2 C14orf132 HCN3 KIF3C WDR82 LHFPL4 YWHAQ LMTK3 BAG6 JMJD7-PLA2G4B GNAS LLGL1 TSSK5P PKD1 EVI5L AGRN TUBB GTF2IP4 CELF5 DPYSL4 TMEM259 PACS2
ANAPC2 SRRM2 SCAF1 ZNF316 NISCH PTOV1 ABLIM3 GPRIN2 SRRM4 RUSC1 GRAMD1A TMEM151B RP11-5A19.5 TMEM63B PCDHGC4 ZSWIM8 NEURL4 AUTS2 FAM171A2 PHF2 IGSF3 TERF2IP ANKRD13B PLPPR2 LMBR1L
MMP15 EVX1 ADAMTS7 SPTBN2 KCNH2 DTX3 FAM131B MGRN1 PIP4K2B NMS MARCKSL1 SNN NUMA1 RAB11B MN1 ARHGEF2 PHF1 MMP24 NKAIN1 GPR45 DISP3 ESRRB POLR2A TRIM28 RP11-242D8.2
MCF2L SF3A2 CCDC85C FNBP1L CARM1 PPP1R18 AFDN FBN3 GGT7 ANKS1A KCNQ2 ATAT1 AC018696.1 SNRNP70 SHF ARHGEF10L GTF2I ATP1A3 TNRC18 HECTD4 DTX1 LSM14B AP2B1 VARS2 SRCAP
ZBTB12 ZFTA APBA2 TESK1 KCNK9 USP20 FZR1 KLC1 PLXNB2 INTS1 WDR6 SSBP3 BRSK1 TRIM3 TSPYL4 FAM219A ATCAY HSPA1B CIRBP ZC3H7B PPFIA3 MAPK8 CCNL2 PPP2R5B RP11-958N24.1
